Organism: Homo sapiens
Source: Harmonizome dataset GO Biological Process Annotations 2025
Set type: biological process
Association: gene-biological process associations from curated gene annotations
Measurement: association by literature curation

Genes (48):
- AFDN (afadin, adherens junction formation factor)
- ARL2 (ARF like GTPase 2)
- CDH5 (cadherin 5)
- CLDN1 (claudin 1)
- CLDN10 (claudin 10)
- CLDN11 (claudin 11)
- CLDN14 (claudin 14)
- CLDN15 (claudin 15)
- CLDN16 (claudin 16)
- CLDN17 (claudin 17)
- CLDN18 (claudin 18)
- CLDN19 (claudin 19)
- CLDN2 (claudin 2)
- CLDN20 (claudin 20)
- CLDN22 (claudin 22)
- CLDN23 (claudin 23)
- CLDN24 (claudin 24)
- CLDN25 (claudin 25)
- CLDN3 (claudin 3)
- CLDN34 (claudin 34)
- CLDN4 (claudin 4)
- CLDN5 (claudin 5)
- CLDN6 (claudin 6)
- CLDN7 (claudin 7)
- CLDN8 (claudin 8)
- CLDN9 (claudin 9)
- DLG1 (discs large MAGUK scaffold protein 1)
- ECT2 (epithelial cell transforming 2)
- ESAM (endothelial cell adhesion molecule)
- FRMPD2 (FERM and PDZ domain containing 2)
- GRHL2 (grainyhead like transcription factor 2)
- MARVELD2 (MARVEL domain containing 2)
- MARVELD3 (MARVEL domain containing 3)
- MICALL2 (MICAL like 2)
- MPP7 (MAGUK p55 scaffold protein 7)
- OCEL1 (occludin/ELL domain containing 1)
- OCLN (occludin)
- PARD3 (par-3 family cell polarity regulator)
- PDCD6IP (programmed cell death 6 interacting protein)
- PECAM1 (platelet and endothelial cell adhesion molecule 1)
- PKN2 (protein kinase N2)
- POF1B (POF1B actin binding protein)
- PROC (protein C, inactivator of coagulation factors Va and VIIIa)
- RAB13 (RAB13, member RAS oncogene family)
- RAMP2 (receptor activity modifying protein 2)
- SLC39A9 (solute carrier family 39 member 9)
- STRN (striatin)
- TBCD (tubulin folding cofactor D)

Gene set: bicellular tight junction assembly
Link: http://amigo.geneontology.org/amigo/term/GO:0070830
